Ehlers-Danlos syndrome arthrochalasia type 2
Danio rerio, Alliance of Genome Resources disease annotations

An Ehlers-Danlos syndrome that has material basis in heterozygous mutation in the COL1A2 gene on chromosome 7q21.

Identifier: DOID:0080728
Synonyms: EDS7B; EDSARTH2; EDS VIIB; Ehlers-Danlos syndrome type VIIB, autosomal dominant
Parent terms: is a autosomal dominant disease; is a Ehlers-Danlos Syndrome Type 7
Evidence codes: IEA electronic annotation

Associated genes (1):
- col1a2 (collagen, type I, alpha 2): implicated via orthology, IEA based on COL1A2 (Hsa)
